Organism: Xenopus laevis
Source: Alliance of Genome Resources disease annotations
Evidence codes: IEA electronic annotation

Associated genes (2):
- map3k7.L (mitogen-activated protein kinase kinase kinase 7 L homeolog): implicated via orthology, IEA based on MAP3K7 (Hsa)
- map3k7.S (mitogen-activated protein kinase kinase kinase 7 S homeolog): implicated via orthology, IEA based on MAP3K7 (Hsa)

Disease: frontometaphyseal dysplasia 2
A frontometaphyseal dysplasia characterized by generalized skeletal dysplasia, deafness, urogenital defects and an increased tendency to form keloid scars that has material basis in heterozygous mutation in MAP3K7 on chromosome 6q15.
Identifier: DOID:0111787
Synonyms: FMD2
Parent terms: is a autosomal dominant disease; is a frontometaphyseal dysplasia
